Organism: Homo sapiens
Source: Harmonizome dataset TISSUES Text-mining Tissue Protein Expression Evidence Scores
Set type: tissue
Association: protein-tissue associations from automated text-mining of biomedical literature
Measurement: association by text-mining

Genes (445):
NANOG GATA4 BMP4 SOX2 KLF4 FUT4 NES SOX17 SOX1 HES3 FOXA2 DAZL POU5F1 AFP STRA8 GATA6 ALPG ALPL ALPP DPPA3 HOXB4 MYH6 TNNT2 FGF5 MYL12B
GATA2 MEF2C POU5F1B FGF2 CRIPTO CDH5 NOG WNT3A ISL1 MIXL1 NKX2-5 SHH CD34 APLN BMP2 LAMC1 TCF12 MYL2 MYF5 RUNX1 OSBPL5 PAX6 SHB KLF1 TNNI3
TBX5 PAX4 ZNF558 GDF9 MYOCD DAB2 MESP1 HBA1 BMP8B HBA2 DKK1 DPPA5 ETV2 CDH1 MYOD1 GJA1 KDR TBX3 FN1 TAL1 TEKT1 MNX1 NID1 ZFP42 CCDC141
VEGFA TRIM14 CTF1 TTR STRIP2 FGF1 ALB FOXD3 STAT3 EEF1A1P6 PIWIL2 CYP7A1 PLEKHH1 TIE1 ACTC1 ELOA3P HAND1 PRDM14 L1TD1 TCF4 NKX2-2 TEX14 MYOG TGFB1 KRT18
BGLAP CDX2 RNF17 WNT11 DDX4 EEF1A1 ESRRB LRP2 PAX3 ZSCAN4 RBM47 FOXN3 FGFR1 HCN4 HLCS INS FLT1 GDF3 SYCP3 KLHL7 CDH2 SOX9 TDRD1 LEFTY1 UTF1
KRT8 SPTBN5 HNF1B AFDN RUNX2 GFAP ACAN HES2 H1-4 ITGB1 SMAD5 FGF4 PPP2R3B HELT CER1 ACVR1 CGN LAMB2 CYB561 SH2D2A YBX2 CDH11 SLAIN1 RBPMS2 POMGNT1
ASMTL NPPA MAP2 ALPK3 ULK3 MSX1 OLIG2 GRSF1 HEY2 NME7 MRAP MYF6 SFTPC CD302 DUX4L6 CD44 SLC2A2 PAX2 DNMT3B ZNF84 THPO CDK2AP2 ZMIZ1 MAGEA8 DUX4L8
DISP1 ECSIT IHH NOX4 CGNL1 TRIM61 KHDC3L CDX4 TH PHF21A USP3 SERPINI1 UBE2Q1 GLI1 SHOX2 SPTA1 HBZ GRM4 ECEL1 EOMES PRDM6 ASCL1 DIDO1 COPG2 SALL1
PINX1 NODAL PODXL H1-3 LMX1A CD9 TERT SMAD2 PGK1 PELO VWF PHF19 HES4 RYR2 HIF1A GCG ACTB MYH11 LHX2 JPH1 TLE5 ZP2 FGF8 TBX2 ITGA6
H1-2 ACTG1 RAB33A TGFB3 CHST7 ZP4 NME6 NEK7 THY1 FIGLA IBSP ONECUT1 SOX6 PIAS2 YAF2 PRDM1 LCLAT1 ERAP1 PDX1 TF PTPN11 DLK1 TBX20 PPRC1 TAGLN
NEFL IGF2 NEK3 AIFM1 SRY NECTIN1 EPOR PROM1 PDGFRA PATZ1 SYP HSBP1 TEAD3 CLDN6 SP7 CBX1 ACVR2A PIK3R1 HNF4A CELA3A RBFOX3 ESAM BPTF ATP10A STAG3
NKX2-1 KDM6B NEFM HOXB5 SLC6A18 MECOM ZIC5 U2AF1 DAG1 NKX1-1 KLF10 LHX1 LEFTY2 MCAM LYVE1 PROX1 ELF5 NAP1L4 FLT3 DUSP9 HES6 LMO2 PDGFRB H1-8 DNMT3L
TJP2 OTX2 NOTCH1 PPARG PHF8 SALL4 NFATC2IP ITGA2B EMILIN2 NEUROD1 DPPA4 DLL1 METRN POU4F3 GATA1 FRAT2 MIR186 RBM14 DOK4 PIWIL1 KLF2 MYBPH SMARCD3 FOXF1 RSU1
CNMD PES1 FEV NEUROG3 PTCH1 WNT5A SSX2IP TSHR ZP1 COL18A1 TTN MED28 GLB1 SEBOX MSMO1 MAGEB2 GATA5 MGST1 ZFPM2 HBE1 EBF1 MPL H3-7 SEPHS1 RYBP
PIWIL4 EMC10 FGFR2 H3-3B H3-3A TCF7L1 PRC1 ERAS RGS18 BUB1 CTBS KDM5B GRM5 MATN1 SRC JPH2 FGF10 TNFSF8 HMX1 MBNL2 TET2 EMP3 LDLR PAK6 NFATC1
KRT14 CDC42 GBX2 HNF1A MYH8 GATA3 MIR210 CRABP2 SRF KLF13 COL4A1 INSL4 NCAM1 SLC2A14 EYA1 SENP6 WT1 ID2 ITGB3 SOX5 PEG10 POFUT1 RHOU GJC1 FHL2
RBPJL FOXJ2 AKAP3 PDIA3 VEGFC LUZP6 ENO2 NDN KITLG MAGED1 NANOS1 BMP7 GCNT2 NEUROG2 JARID2 JAG1 SOX4 TDO2 DNMT3A PIGA ST8SIA1 EMP1 PTF1A PF4 PTPN9
MIOX HEY1 PDGFC PDGFB TAPBP LAMB1 MEOX1 ITGA8 TJP1 CDH16 HBD NR5A2 CDSN FOXM1 LTA KRT19 HLA-DRB1 FNDC5 IL6 TRDN

Gene list: germ cell cancer cell
